# positive regulation of heterotypic cell-cell adhesion

Organism: Sus scrofa
Source: Gene Ontology annotations
Aspect: biological process
Evidence codes: IBA biological aspect of ancestor; IEA electronic annotation

Any process that activates or increases the frequency, rate, or extent of heterotypic cell-cell adhesion.

Genes annotated directly (1):
- FGA (fibrinogen alpha chain): involved in, IBA

Genes annotated directly: involved in, IEA (8):
- CD44 (CD44 molecule)
- SKAP1 (src kinase associated phosphoprotein 1)
- AGER (advanced glycosylation end-product specific receptor)
- LCK (LCK proto-oncogene, Src family tyrosine kinase)
- BMP7 (bone morphogenetic protein 7)
- FGG (fibrinogen gamma chain)
- LOC100152566 (N-acetyllactosaminide beta-1,6-N-acetylglucosaminyl-transferase)
- TNF (tumor necrosis factor)

Identifier: GO:0034116
Parent terms: is a positive regulation of cell-cell adhesion; is a regulation of heterotypic cell-cell adhesion
Regulates: positively regulates heterotypic cell-cell adhesion
